# P04371 5 Hydroxytryptamine biosynthesis

Organism: Mus musculus
Source: miEAA, miRWalk Pathways mature

microRNAs (2):
- mmu-miR-122-5p
- mmu-miR-124-3p
